Organism: Drosophila melanogaster
Source: Gene Ontology annotations
Aspect: molecular function
Evidence codes: IBA biological aspect of ancestor

Genes annotated directly (1):
- Aprt: enables, IBA

GO term: adenine binding
Binding to adenine, a purine base.
Identifier: GO:0002055
Synonyms: 6-aminopurine binding
Parent terms: is a purine nucleobase binding
